Francisella tularensis subsp. tularensis WY96-3418: curated Gene Ontology annotations
Source: UniProt-GOA
Evidence codes: ISS sequence or structural similarity

glycerol kinase activity (molecular function, GO:0004370)
- glpK (Glycerol kinase): enables, ISS

protein homodimerization activity (molecular function, GO:0042803)
- hemF (Oxygen-dependent coproporphyrinogen-III oxidase): enables, ISS

glycerol metabolic process (biological process, GO:0006071)
- glpK: involved in, ISS
